# PD233513

Organism: Homo sapiens
Source: Probes & Drugs

Targets (4):
- ALDH1A1 (aldehyde dehydrogenase 1 family member A1): biochemical pActivity 4.6
- FFP: biochemical pActivity 4.3
- KDM4E (lysine demethylase 4E): biochemical pActivity 4.85
- MAPT (microtubule associated protein tau): biochemical pActivity 4.65
